# Organophosphate poisoning

Organism: Homo sapiens
Source: DisGeNET, curated associations
Class: Injury or Poisoning

Associated genes (4):
- ACHE (acetylcholinesterase (Yt blood group)): score 0.30; CTD; 3 papers
- BCHE (butyrylcholinesterase): score 0.30; CTD; 8 papers
- PEPD (peptidase D): score 0.30; CTD; 1 papers
- PON1 (paraoxonase 1): score 0.30; CTD; 7 papers

UMLS: C0700359
